Set: Tooth Attrition
Species: Homo sapiens
Database: Enrichr library DisGeNET
Set type: genes associated with a disease
Resource: https://www.disgenet.org

Genes (24):
AHSG, APOE, ATM, CD34, CDKN2A, CHEK2, CSF3, DSPP, EZH2, IL1B, IL5, KLK3, MDM2, MSH2, RCAN1, SAA1, SAA@, SIRT1, STAR, TBPL1, TERF2, TERT, TP53, WRN
